GO term: negative regulation of type I interferon production
Species: Xenopus laevis
Database: Gene Ontology annotations
Description: Any process that stops, prevents, or reduces the frequency, rate, or extent of type I interferon production. Type I interferons include the interferon-alpha, beta, delta, episilon, zeta, kappa, tau, and omega gene families.
Identifier: GO:0032480
Synonyms: down regulation of type I interferon production; down-regulation of type I interferon production; downregulation of type I interferon production; negative regulation of type I IFN production
Parent terms: is a negative regulation of cytokine production; is a regulation of type I interferon production
Regulates: negatively regulates type I interferon production
Aspect: biological process
Evidence codes: IEA electronic annotation; ISS sequence or structural similarity

Genes annotated directly (3):
- ctps1.L (CTP synthase 1 L homeolog): acts upstream of or within, ISS
- ctps1.S (CTP synthase 1 S homeolog): acts upstream of or within, ISS
- gpatch3.L (G-patch domain containing 3 L homeolog): acts upstream of or within, IEA
